GO term: negative regulation of smooth muscle cell migration
Species: Rattus norvegicus
Database: Gene Ontology annotations
Description: Any process that stops, prevents, or reduces the frequency, rate or extent of smooth muscle cell migration.
Identifier: GO:0014912
Parent terms: is a regulation of smooth muscle cell migration; is a negative regulation of cell migration
Regulates: negatively regulates smooth muscle cell migration
Child terms with annotated genes: negative regulation of smooth muscle cell chemotaxis (5); negative regulation of vascular associated smooth muscle cell migration (30)
Aspect: biological process
Evidence codes: IDA direct assay; IEA electronic annotation; IGI genetic interaction; IMP mutant phenotype; ISO sequence orthology

Genes annotated directly (13):
- Apex1 (apurinic/apyrimidinic endodeoxyribonuclease 1): involved in, IMP PMID:19038866
- Bmpr1a (bone morphogenetic protein receptor type 1A): involved in, IEA; ISO
- Cav1 (caveolin 1): involved in, IMP PMID:29069575
- Igfbp5 (insulin-like growth factor binding protein 5): involved in, IEA; ISO
- Ilk (integrin-linked kinase): involved in, IMP PMID:18535176
- Park7 (Parkinsonism associated deglycase): involved in, IDA PMID:29069575
- Ppard (peroxisome proliferator-activated receptor delta): involved in, IDA PMID:18585719
- Pparg (peroxisome proliferator-activated receptor gamma): acts upstream of, ISO
- Ppargc1a (PPARG coactivator 1 alpha): involved in, IMP PMID:19142226; IMP PMID:20955697
- Prkg1 (protein kinase cGMP-dependent 1): involved in, IMP PMID:15576431
- Rbpj (recombination signal binding protein for immunoglobulin kappa J region): involved in, IMP PMID:15247148
- S1pr2 (sphingosine-1-phosphate receptor 2): acts upstream of or within, IGI with Tafa5 PMID:29453251
- Sema6d (semaphorin 6D): acts upstream of or within, ISO

Genes annotated directly: involved in, ISO (6):
- Igfbp3 (insulin-like growth factor binding protein 3)
- Lrp1 (LDL receptor related protein 1)
- Ndrg4 (NDRG family member 4)
- Serpine1 (serpin family E member 1)
- Slit2 (slit guidance ligand 2)
- Trib1 (tribbles pseudokinase 1)

Further genes annotated to more specific terms (32):
- Mir218-2 (microRNA 218-2)
- Tpm1 (tropomyosin 1)
- Myh9 (myosin, heavy chain 9)
- Adipoq (adiponectin, C1Q and collagen domain containing)
- Mir218-1 (microRNA 218-1)
- Rhoa (ras homolog family member A)
- Mirlet7b (microRNA let-7b)
- Mir503-2 (microRNA mir-503-2)
- Mir182 (microRNA 182)
- Mir665 (microRNA 665)
- Myocd (myocardin)
- Coro1b (coronin 1B)
- Mir125a (microRNA 125a)
- Gstp1 (glutathione S-transferase pi 1)
- Ptpn1 (protein tyrosine phosphatase, non-receptor type 1)
- Mir322-2 (microRNA mir-322-2)
- Gna12 (G protein subunit alpha 12)
- Nfe2l2 (NFE2 like bZIP transcription factor 2)
- Aif1 (allograft inflammatory factor 1)
- Mir21 (microRNA 21)
- Drd4 (dopamine receptor D4)
- Mir140 (microRNA 140)
- Mir214 (microRNA 214)
- Mir503 (microRNA 503)
- Mir137 (microRNA 137)
- Mir223 (microRNA 223)
- Tafa5 (TAFA chemokine like family member 5)
- Gper1 (G protein-coupled estrogen receptor 1)
- Mef2c (myocyte enhancer factor 2C)
- Mir34a (microRNA 34a)
- Gna13 (G protein subunit alpha 13)
- Mir322 (microRNA 322)
